# fatty acid elongation, polyunsaturated fatty acid (GO:0034626)

Organism: Caenorhabditis elegans
Source: WormEnrichr library GO Biological Process AutoRIF Predicted zscore
Set type: genes predicted for the term from their co-expression with genes already linked to it

Genes (199):
Y49E10.18, kola-5, mlc-1, fbl-1, ZK593.3, snf-3, lbp-6, cah-4, ZK1321.4, ttr-31, gyg-1, ctsa-2, F21D5.3, ampd-1, F46H5.7, gdh-1, aat-6, lev-11, pmt-1, inx-16, R09H10.5, gtl-1, cgr-1, atn-1, dsc-4,
K12H4.7, abhd-3.2, acox-1.4, ifb-2, acl-7, pqn-22, C49A9.3, fshr-1, dct-18, vha-16, Y32F6A.4, mans-2, pmp-5, ucr-2.2, mxl-3, del-6, nspg-6, F28H7.3, gcst-1, T23E7.2, bcat-1, ldp-1, haao-1, acs-5, nep-17,
ifc-1, hrg-11.3, pes-9, bcf-1, H43E16.1, mct-3, T19D12.1, C18B2.5, ifo-1, gta-1, spig-11, ptr-14, K09E2.3, pcp-2, elo-5, skpo-3, slc-36.2, C05D12.3, act-5, csq-1, Y16B4A.2, mct-4, Y7A5A.1, sams-1, irg-7,
ugt-48, gas-1, sptl-1, cept-1, T16G12.1, ltah-1.2, elo-2, rhr-1, cpna-1, dec-7, itx-1, strt-10, clh-1, clec-56, alh-6, pgm-2, pmp-1, ads-1, C23H3.2, vha-4, aqp-7, exc-15, oatr-1, nrfl-1, spin-1,
alp-1, scav-1, catp-7, math-26, pcp-4, cah-5, F09B12.3, ttr-18, erm-1, vha-11, adk-1, cah-3, gst-27, nhx-2, gly-5, haf-4, fbxa-72, apy-1, Y43C5A.2, dnpp-1, vha-20, haf-9, irg-8, AC3.5, far-8,
F56F10.1, pcp-3, cpr-5, adt-2, bas-1, dhcr-24, tmem-135, rskn-2, nspg-7.1, pgp-3, tba-4, ifp-1, pept-1, ifb-1, R10H10.3, vha-12, pcp-1, R07E3.1, smd-1, Y54F10AM.8, gst-26, C31H5.6, hpo-34, K09G1.1, sptl-2,
ugt-17, bckd-1B, math-4, pho-1, gcp-2.1, eppl-1, eelo-2, gldc-1, T21C9.6, vha-5, T05E12.6, C18A11.3, T08B1.1, ctsa-3.1, ntfc-1, F49E2.2, vha-6, K11D9.3, ptr-24, srdh-1, ifc-2, smp-2, catp-5, F53B3.6, glt-1,
nep-22, ifd-1, asb-2, B0303.11, got-1.2, ncx-1, ZC434.9, C46G7.2, vha-15, xdh-1, fard-1, spl-1, F07A11.4, pmt-2, trak-1, nspg-13, rps-3A, K03B8.6, asp-2, C26B9.5, nkb-3, mua-6, cpz-2, papl-1
